# ubiquinone binding

Organism: Homo sapiens
Source: miEAA, miRPathDB GO Molecular function mature

microRNAs (1):
- hsa-miR-369-3p
